positive regulation of delayed rectifier potassium channel activity (GO:1902261)
Homo sapiens, miEAA, GO Annotations indirect mature

microRNAs (73):
hsa-miR-4755-3p, hsa-miR-3622a-3p, hsa-miR-4478, hsa-miR-1257, hsa-miR-4716-5p, hsa-miR-3187-3p, hsa-miR-6832-5p, hsa-miR-329-3p, hsa-miR-4457, hsa-miR-7974, hsa-miR-8485, hsa-miR-583, hsa-miR-1914-3p, hsa-miR-4684-5p, hsa-miR-411-5p, hsa-miR-181a-2-3p, hsa-miR-1276, hsa-miR-7854-3p, hsa-miR-4436b-5p, hsa-miR-4710, hsa-miR-6799-5p, hsa-miR-3689d, hsa-miR-320a-3p, hsa-miR-1303, hsa-miR-423-5p,
hsa-miR-3926, hsa-miR-3692-3p, hsa-miR-548c-3p, hsa-miR-708-5p, hsa-miR-5194, hsa-miR-744-5p, hsa-miR-548s, hsa-miR-6888-5p, hsa-miR-3184-5p, hsa-miR-6730-3p, hsa-miR-483-5p, hsa-miR-3675-3p, hsa-miR-4687-3p, hsa-miR-6825-5p, hsa-miR-3622b-3p, hsa-miR-3929, hsa-miR-5697, hsa-miR-7977, hsa-miR-3190-5p, hsa-miR-3613-3p, hsa-miR-6851-5p, hsa-miR-362-3p, hsa-miR-4781-3p, hsa-miR-197-3p, hsa-miR-3160-3p,
hsa-miR-6771-3p, hsa-miR-513b-5p, hsa-miR-28-5p, hsa-miR-138-2-3p, hsa-miR-4781-5p, hsa-miR-888-3p, hsa-miR-4695-3p, hsa-miR-1197, hsa-miR-6738-5p, hsa-miR-125b-2-3p, hsa-miR-4321, hsa-miR-6743-5p, hsa-miR-588, hsa-miR-193b-5p, hsa-miR-6734-5p, hsa-miR-4688, hsa-miR-4311, hsa-miR-3139, hsa-miR-4701-5p, hsa-miR-4435, hsa-miR-3151-3p, hsa-miR-6768-5p, hsa-miR-6509-3p
